Organism: Mus musculus
Source: miEAA, miRWalk Pathways mature

microRNAs (12):
- mmu-let-7b-5p
- mmu-miR-17-5p
- mmu-miR-181a-5p
- mmu-miR-19b-3p
- mmu-miR-26a-5p
- mmu-miR-30e-5p
- mmu-miR-324-3p
- mmu-miR-340-5p
- mmu-miR-34b-5p
- mmu-miR-362-5p
- mmu-miR-425-5p
- mmu-miR-9-5p

microRNA set: WP307 Translation Factors
